Organism: Rattus norvegicus
Source: miEAA, miRWalk GO mature

microRNAs (30):
- rno-let-7a-5p
- rno-miR-1-3p
- rno-miR-124-3p
- rno-miR-127-3p
- rno-miR-146a-5p
- rno-miR-15b-5p
- rno-miR-16-5p
- rno-miR-18a-5p
- rno-miR-190a-5p
- rno-miR-200a-3p
- rno-miR-200b-3p
- rno-miR-200c-3p
- rno-miR-206-3p
- rno-miR-23b-3p
- rno-miR-27a-3p
- rno-miR-27b-3p
- rno-miR-290
- rno-miR-29a-3p
- rno-miR-30a-5p
- rno-miR-30b-5p
- rno-miR-30c-5p
- rno-miR-30d-5p
- rno-miR-30e-5p
- rno-miR-31a-5p
- rno-miR-338-3p
- rno-miR-34a-5p
- rno-miR-383-5p
- rno-miR-429
- rno-miR-499-5p
- rno-miR-9a-5p

microRNA set: GO0043565 sequence specific dna binding
